# positive regulation of snRNA transcription by RNA polymerase II (GO:1905382)

Organism: Mus musculus
Source: miEAA, GO Annotations indirect mature

microRNAs (2):
- mmu-miR-15a-5p
- mmu-miR-182-5p
